Organism: Homo sapiens
Source: Harmonizome dataset GeneRIF Biological Term Annotations
Set type: biological term
Association: gene-biological term associations from literature-supported statements describing functions of genes
Measurement: association by literature curation

Genes (100):
- KCNQ1 (potassium voltage-gated channel subfamily Q member 1)
- MTHFD1 (methylenetetrahydrofolate dehydrogenase, cyclohydrolase and formyltetrahydrofolate synthetase 1)
- HAS2 (hyaluronan synthase 2)
- CNR1 (cannabinoid receptor 1)
- ANGPT2 (angiopoietin 2)
- AGT (angiotensinogen)
- THPO (thrombopoietin)
- APOH (apolipoprotein H)
- F5 (coagulation factor V)
- IL6R (interleukin 6 receptor)
- ITGB3 (integrin subunit beta 3)
- CGB3 (chorionic gonadotropin subunit beta 3)
- ESR2 (estrogen receptor 2)
- PROCR (protein C receptor)
- JAK2 (Janus kinase 2)
- IL25 (interleukin 25)
- UCP2 (uncoupling protein 2)
- PON1 (paraoxonase 1)
- PRL (prolactin)
- FAAH (fatty acid amide hydrolase)
- TPO (thyroid peroxidase)
- IL18 (interleukin 18)
- CYP1B1 (cytochrome P450 family 1 subfamily B member 1)
- PROZ (protein Z, vitamin K dependent plasma glycoprotein)
- IL21 (interleukin 21)
- HLA-E (major histocompatibility complex, class I, E)
- F2 (coagulation factor II, thrombin)
- CTLA4 (cytotoxic T-lymphocyte associated protein 4)
- SULF1 (sulfatase 1)
- LGALS7 (galectin 7)
- NOS3 (nitric oxide synthase 3)
- F13A1 (coagulation factor XIII A chain)
- PDZD2 (PDZ domain containing 2)
- KDM5D (lysine demethylase 5D)
- IL17A (interleukin 17A)
- PGF (placental growth factor)
- GSTM1 (glutathione S-transferase mu 1)
- INHA (inhibin subunit alpha)
- PROKR1 (prokineticin receptor 1)
- IL6 (interleukin 6)
- SPP1 (secreted phosphoprotein 1)
- PIGF (phosphatidylinositol glycan anchor biosynthesis class F)
- MFN2 (mitofusin 2)
- DKK1 (dickkopf Wnt signaling pathway inhibitor 1)
- KDR (kinase insert domain receptor)
- CXCL8 (C-X-C motif chemokine ligand 8)
- SERPINE1 (serpin family E member 1)
- CYP2D6 (cytochrome P450 family 2 subfamily D member 6 (gene/pseudogene))
- FLT1 (fms related receptor tyrosine kinase 1)
- MTHFR (methylenetetrahydrofolate reductase)
- NLRP7 (NLR family pyrin domain containing 7)
- ESR1 (estrogen receptor 1)
- NLRP2 (NLR family pyrin domain containing 2)
- CD72 (CD72 molecule)
- PPARG (peroxisome proliferator activated receptor gamma)
- TNFSF10 (TNF superfamily member 10)
- CD14 (CD14 molecule)
- TLR3 (toll like receptor 3)
- STAT3 (signal transducer and activator of transcription 3)
- SELL (selectin L)
- BRCA2 (BRCA2 DNA repair associated)
- ACE (angiotensin I converting enzyme)
- FAS (Fas cell surface death receptor)
- PROKR2 (prokineticin receptor 2)
- HLA-G (major histocompatibility complex, class I, G)
- SYCP3 (synaptonemal complex protein 3)
- MIF (macrophage migration inhibitory factor)
- IL1RN (interleukin 1 receptor antagonist)
- GSTP1 (glutathione S-transferase pi 1)
- IL15 (interleukin 15)
- TGFB3 (transforming growth factor beta 3)
- GSTA1 (glutathione S-transferase alpha 1)
- NME1 (NME/NM23 nucleoside diphosphate kinase 1)
- PAEP (progestagen associated endometrial protein)
- IL27 (interleukin 27)
- TGFB2 (transforming growth factor beta 2)
- IL1B (interleukin 1 beta)
- ANXA5 (annexin A5)
- TNF (tumor necrosis factor)
- PTPRC (protein tyrosine phosphatase receptor type C)
- CYP1A1 (cytochrome P450 family 1 subfamily A member 1)
- SERPINA10 (serpin family A member 10)
- GOLPH3 (golgi phosphoprotein 3)
- SEMA4D (semaphorin 4D)
- VEGFA (vascular endothelial growth factor A)
- CX3CR1 (C-X3-C motif chemokine receptor 1)
- GP6 (glycoprotein VI platelet)
- TP53 (tumor protein p53)
- THBD (thrombomodulin)
- HRG (histidine rich glycoprotein)
- H19 (H19 imprinted maternally expressed transcript)
- GSTO1 (glutathione S-transferase omega 1)
- BRCA1 (BRCA1 DNA repair associated)
- GDF15 (growth differentiation factor 15)
- PDE8B (phosphodiesterase 8B)
- PTX3 (pentraxin 3)
- RXRA (retinoid X receptor alpha)
- F7 (coagulation factor VII)
- CTSE (cathepsin E)
- IL2RA (interleukin 2 receptor subunit alpha)

Gene set: miscarriage
